autosomal dominant nonsyndromic deafness 69
Xenopus tropicalis, Alliance of Genome Resources disease annotations

An autosomal dominant nonsyndromic deafness that has material basis in mutation in the KITLG gene on chromosome 12q21.

Identifier: DOID:0110590
Synonyms: autosomal dominant deafness 69; AUTOSOMAL DOMINANT NONSYNDROMIC HEARING LOSS 69; DCUA; Deafness, autosomal dominant 69, unilateral or asymmetric; DEAFNESS, CONGENITAL, UNILATERAL OR ASYMMETRIC; DFNA69
Parent terms: is a autosomal dominant nonsyndromic deafness
Evidence codes: IEA electronic annotation

Associated genes (1):
- kitlg (KIT ligand): implicated via orthology, IEA based on KITLG (Hsa)
